Organism: Caenorhabditis elegans
Source: Alliance of Genome Resources disease annotations
Evidence codes: IEA electronic annotation

Associated genes (34):
- aat-1 (Large neutral amino acids transporter small subunit 1): marker via orthology, IEA based on SLC7A5 (Hsa)
- aat-2 (Amino Acid Transporter): marker via orthology, IEA based on SLC7A5 (Hsa)
- aat-3 (Large neutral amino acids transporter small subunit 1): marker via orthology, IEA based on SLC7A5 (Hsa)
- akt-1 (Serine/threonine-protein kinase akt-1): marker via orthology, IEA based on AKT1 (Hsa); IEA based on AKT2 (Hsa), AKT3 (Hsa)
- akt-2 (Serine/threonine-protein kinase akt-2): marker via orthology, IEA based on AKT1 (Hsa); IEA based on AKT2 (Hsa), AKT3 (Hsa)
- ben-1 (Tubulin beta chain): implicated via orthology, IEA based on TUB2 (Sce)
- cyd-1 (G1/S-specific cyclin-D): marker via orthology, IEA based on CCND1 (Hsa)
- F56A4.3 (GST N-terminal domain-containing protein): implicated via orthology, IEA based on GSTP1 (Hsa)
- F56A4.4 (GST N-terminal domain-containing protein): implicated via orthology, IEA based on GSTP1 (Hsa)
- fubl-1 (K Homology domain-containing protein): marker via orthology, IEA based on FUBP1 (Hsa)
- fubl-2 (K Homology domain-containing protein): marker via orthology, IEA based on FUBP1 (Hsa)
- fubl-3 (K Homology domain-containing protein): marker via orthology, IEA based on FUBP1 (Hsa)
- fubl-4 (K Homology domain-containing protein): marker via orthology, IEA based on FUBP1 (Hsa)
- gst-1 (Glutathione S-transferase P): implicated via orthology, IEA based on GSTP1 (Hsa)
- gst-10 (Glutathione S-transferase P 10;glutathione transferase): implicated via orthology, IEA based on GSTM1 (Hsa); IEA based on GSTP1 (Hsa)
- gst-23 (Glutathione S-transferase): implicated via orthology, IEA based on GSTP1 (Hsa); IEA based on GSTM1 (Hsa)
- gst-25 (Glutathione S-transferase): implicated via orthology, IEA based on GSTP1 (Hsa)
- gst-41 (glutathione transferase): implicated via orthology, IEA based on GSTP1 (Hsa)
- let-60 (Ras protein let-60): implicated via orthology, IEA based on Hras (Mmu), KRAS (Hsa)
- lin-45 (Raf homolog serine/threonine-protein kinase): implicated via orthology, IEA based on BRAF (Hsa)
- mec-7 (Tubulin beta-1 chain): implicated via orthology, IEA based on TUB2 (Sce)
- mre-11 (Double-strand break repair protein mre-11): marker via orthology, IEA based on MRE11 (Hsa)
- ned-8 (Ubiquitin-like protein NEDD8): marker via orthology, IEA based on NEDD8 (Hsa)
- nex-3 (Annexin): marker via orthology, IEA based on ANXA1 (Hsa)
- pcm-1 (Protein-L-isoaspartate O-methyltransferase): marker via orthology, IEA based on PCMT1 (Hsa)
- sek-1 (Dual specificity mitogen-activated protein kinase kinase sek-1): marker via orthology, IEA based on MAP2K3 (Hsa)
- swsn-9 (Bromo domain-containing protein): marker via orthology, IEA based on BRD7 (Hsa)
- tbb-1 (Tubulin beta chain): implicated via orthology, IEA based on TUB2 (Sce)
- tbb-2 (Tubulin beta-2 chain): implicated via orthology, IEA based on TUB2 (Sce)
- tbb-4 (Tubulin beta-4 chain): implicated via orthology, IEA based on TUB2 (Sce)
- unc-43 (Calcium/calmodulin-dependent protein kinase II association-domain domain-containing protein;Calcium/calmodulin-dependent protein kinase type II): marker via orthology, IEA based on CAMK2G (Hsa)
- xnp-1 (Transcriptional regulator ATRX homolog): marker via orthology, IEA based on ATRX (Hsa)
- Y45G12C.3 (GST N-terminal domain-containing protein): implicated via orthology, IEA based on GSTP1 (Hsa)
- zmp-5 (Peptidase metallopeptidase domain-containing protein): implicated via orthology, IEA based on MMP1 (Hsa)

Further genes annotated to more specific terms (110):
- aap-1 (SH2 domain-containing protein)
- age-1 (Phosphatidylinositol 3-kinase age-1)
- agt-1 (Methylated-DNA--protein-cysteine methyltransferase)
- amx-1 (Lysine-specific histone demethylase 1B homolog)
- apr-1 (Adenomatous polyposis coli protein;Adenomatous polyposis coli protein-related protein 1)
- arr-1 (Beta-arrestin arr-1)
- arx-1 (Actin-related protein 3)
- aspm-1 (Calponin-homology (CH) domain-containing protein)
- bec-1 (Beclin homolog)
- C05C9.1 (BPI2 domain-containing protein)
- C06E8.5 (Lipid-binding serum glycoprotein C-terminal domain-containing protein)
- C27A7.3 (Ectonucleotide pyrophosphatase/phosphodiesterase C27A7.1;Ectonucleotide pyrophosphatase/phosphodiesterase C27A7.3)
- C54G4.4 (Sushi, von Willebrand factor type A, EGF and pentraxin domain-containing protein 1)
- C55C3.1 (BPI2 domain-containing protein)
- cdk-4 (Cyclin-dependent kinase 4 homolog)
- cec-1 (Chromo domain-containing protein cec-1)
- ceh-17 (Homeobox protein ceh-17)
- chaf-1 (Chromatin assembly factor 1 subunit A dimerization domain-containing protein)
- chaf-2 (CAF1B/HIR1 beta-propeller domain-containing protein)
- chil-11 (GH18 domain-containing protein)
- chil-13 (GH18 domain-containing protein)
- chil-15 (GH18 domain-containing protein)
- chil-17 (GH18 domain-containing protein)
- chil-18 (GH18 domain-containing protein)
- chil-2 (GH18 domain-containing protein)
- chil-23 (GH18 domain-containing protein)
- chil-24 (GH18 domain-containing protein)
- chil-8 (GH18 domain-containing protein)
- cht-1 (putative endochitinase)
- cpb-3 (Cytoplasmic polyadenylation element-binding protein 3)
- cpr-1 (Gut-specific cysteine proteinase)
- cpr-2 (Peptidase C1A papain C-terminal domain-containing protein)
- cpr-3 (Cathepsin B-like cysteine proteinase 3)
- cpr-4 (Cathepsin B-like cysteine proteinase 4)
- cpr-5 (Cathepsin B-like cysteine proteinase 5)
- cpr-6 (Cathepsin B-like cysteine proteinase 6)
- cpr-8 (Peptidase C1A papain C-terminal domain-containing protein)
- cpr-9 (Peptidase C1A papain C-terminal domain-containing protein)
- daf-2 (Insulin-like receptor subunit beta;Protein kinase domain-containing protein;receptor protein-tyrosine kinase)
- dbl-1 (Protein dbl-1)
- del-1 (Amiloride-sensitive sodium channel subunit alpha;Degenerin del-1)
- del-4 (Amiloride-sensitive sodium channel)
- dep-1 (Receptor-type tyrosine-protein phosphatase dep-1)
- eef-2 (Elongation factor 2)
- egl-21 (Carboxypeptidase E)
- egl-36 (Potassium voltage-gated channel protein egl-36)
- elpc-1 (Elongator complex protein 1)
- enpp-1 (Ectonucleotide pyrophosphatase/phosphodiesterase C27A7.1;NUC domain-containing protein)
- F01G10.10 (BPI2 domain-containing protein)
- F32H5.1 (Peptidase C1A papain C-terminal domain-containing protein)
- F59F5.3 (Protein kinase domain-containing protein)
- frh-1 (Frataxin, mitochondrial)
- gldi-7 (Sodium/potassium-transporting ATPase subunit beta-1-interacting protein)
- hif-1 (Hypoxia-inducible factor 1;PAS domain-containing protein)
- hmp-2 (Armadillo/beta-catenin-like repeat protein;Beta-catenin-like protein hmp-2)
- idh-1 (Isocitrate dehydrogenase)
- jmjd-2 (Lysine-specific demethylase 4)
- K03B8.6 (uncharacterized protein)
- lad-2 (Ig-like domain-containing protein;Neuroglian)
- laf-1 (ATP-dependent RNA helicase laf-1)
- lat-1 (Latrophilin-like protein 1)
- lbp-5 (Fatty acid-binding protein homolog 5)
- lbp-6 (Fatty acid-binding protein homolog 6)
- lbp-7 (Fatty acid-binding protein homolog 7)
- lbp-8 (Fatty acid-binding protein homolog 8)
- let-526 (ARID domain-containing protein)
- lgg-2 (Protein lgg;Protein lgg-2)
- lgl-1 (Lethal giant larvae homologue 2 domain-containing protein)
- lin-28 (Protein lin-28)
- mec-10 (Degenerin mec-10)
- mec-4 (Degenerin mec-4)
- mek-2 (Dual specificity mitogen-activated protein kinase kinase mek-2)
- mes-2 (Histone-lysine N-methyltransferase mes-2)
- met-1 (Histone-lysine N-methyltransferase)
- metr-1 (putative methionine synthase)
- mpk-1 (Mitogen-activated protein kinase mpk-1)
- mtp-18 (Mitochondrial fission process protein 1)
- ncam-1 (NCAM (neural cell adhesion molecule) homolog)
- ndk-1 (Nucleoside diphosphate kinase)
- ndrr-1 (Protein NDRG3)
- ndrr-2 (NDRG family member Related)
- pole-1 (DNA polymerase epsilon catalytic subunit)
- ptc-1 (Protein patched homolog 1;SSD domain-containing protein)
- ptc-3 (Protein patched homolog 3)
- pvf-1 (Platelet-derived growth factor (PDGF) family profile domain-containing protein)
- rme-2 (EGF-like domain-containing protein)
- rpl-35A (Large ribosomal subunit protein eL33)
- rpl-5 (Large ribosomal subunit protein uL18)
- rtel-1 (Regulator of telomere elongation helicase 1 homolog)
- scd-2 (ALK tyrosine kinase receptor homolog scd-2)
- shw-1 (BTB domain-containing protein)
- shw-3 (BTB domain-containing protein)
- snr-6 (putative small nuclear ribonucleoprotein E)
- srp-2 (Serpin domain-containing protein)
- srp-6 (Serpin domain-containing protein)
- srp-7 (Serpin domain-containing protein)
- srp-8 (Serpin domain-containing protein)
- sta-1 (Signal transducer and activator of transcription 1)
- T19C3.5 (LBP/BPI/CETP family protein)
- toe-1 (HEAT repeat-containing protein 1 homolog)
- unc-104 (Kinesin-like protein unc-104)
- unc-8 (Degenerin unc-8)
- usp-3 (Ubiquitin carboxyl-terminal hydrolase)
- usp-33 (Ubiquitin carboxyl-terminal hydrolase)
- vbh-1 (RNA helicase)
- ver-1 (Protein ver-1)
- ver-3 (Tyrosine-protein kinase receptor ver-3)
- ver-4 (Tyrosine-protein kinase receptor ver-4)
- W07B8.4 (Peptidase C1A papain C-terminal domain-containing protein)
- zmp-6 (Peptidase metallopeptidase domain-containing protein)

Disease: malignant astrocytoma
A malignant glioma that is has material basis in astrocyte cells, a type of star-shaped glial cell, located in the brain and spinal cord.
Identifier: DOID:3069
Synonyms: astrocytic glioma; astrocytic gliomas; astrocytic tumor; astrocytoma; astrocytoma, no ICD-O subtype; astrocytomas
Parent terms: is a high grade glioma; is a cerebrum cancer
Child terms with annotated genes: glioblastoma (86); anaplastic astrocytoma (2); childhood astrocytic tumor (1); pilocytic astrocytoma (1); fibrillary astrocytoma (1); astroblastoma (37)
